complement component 4B deficiency
Homo sapiens, Alliance of Genome Resources disease annotations

A complement deficiency that is characterized by recurrent bacterial infections, caused by C4B deficiency.

Identifier: DOID:0060298
Synonyms: C4BD; C4B DEFICIENCY
Parent terms: is a complement deficiency
Evidence codes: IAGP association of genotype and phenotype

Associated genes (1):
- C4B (complement C4B (Chido/Rodgers blood group)): implicated, IAGP
